Organism: Danio rerio
Source: Gene Ontology annotations
Aspect: biological process
Evidence codes: IBA biological aspect of ancestor

Genes annotated directly (3):
- synpo2b (synaptopodin 2b): involved in, IBA
- synpo2a (synaptopodin 2a): involved in, IBA
- synpo2lb (synaptopodin 2-like b): involved in, IBA

Further genes annotated to more specific terms (12):
fhod3b, tesk1b, pfn2b, pfn1, arhgef10lb, arhgef10, limk1b, ppm1f, fhod1, fhod3a, arhgef10la, tesk1a

GO term: positive regulation of actin filament bundle assembly
Any process that activates or increases the frequency, rate or extent of the assembly of actin filament bundles.
Identifier: GO:0032233
Synonyms: up regulation of actin filament bundle formation; up-regulation of actin filament bundle formation; upregulation of actin filament bundle formation
Parent terms: is a regulation of actin filament bundle assembly; is a positive regulation of cellular component biogenesis; is a positive regulation of cytoskeleton organization; is a positive regulation of supramolecular fiber organization
Regulates: positively regulates actin filament bundle assembly
Child terms with annotated genes: positive regulation of stress fiber assembly (12)
